# ZNF318 (zinc finger protein 318)

Organism: Homo sapiens
Source: ChEA3, GTEx co-expression library
Content: the 300 genes whose expression follows the factor's most closely across GTEx samples

Co-expressed genes (300):
TMEM277P, LINC00158, LINC01056, BUB1, CD70, KNTC1, CEP152, FANCD2, BEND4, DLGAP4-AS1, MIR3142HG, SASS6, FBXO43, CD80, DTL, UBR5, SLAMF1, CENPH, ZBTB32, IL4I1, MIR155HG, EME1, LY75, ATAD5, CLEC17A,
VASH2, BTLA, PAX5, EBI3, BUB1B, MCOLN2, IRF4, TNFRSF13B, FANCI, MCM2, FCER2, NUP62, FIRRM, ORC6, ZGRF1, RAD54L, NCAPH, TOPBP1, HELLS, PLK4, LINC02539, CSTF3-DT, SEMA7A, CLECL1, IKZF3,
DEPDC1B, TDP1, SLAMF7, XXYLT1-AS2, EDRF1-AS1, KIF15, LTA, MND1, EED, CD48, XRCC2, C4orf46, EDRF1, GINS1, TTC41P, POU2AF1, IFNA2, ZNF878, EHMT1, LINC01749, CD226, MIR3681HG, TEX9, VRK1, LACTB2-AS1,
P2RY10, CDCA5, RTTN, BRCA2, HASPIN, TLR7, LINC00996, CCDC18, IL21R, CDC25A, GCSAM, LINC01307, WDFY4, BFSP2, SUZ12, ASF1B, TNFSF11, IL23R, AICDA, MTFR2, STAP1, TNFSF9, RUMY4, BRIP1, CCDC138,
KCNQ5-IT1, PIK3CD-AS2, TCF3, SPN, NUF2, CDCA8, KIF18A, OAS2, CEP72, TYMS, WNT10A, CD40, LINC01694, RAD51AP1, CNTRL, ZCCHC7, ZNF724, RAD51, PLEKHG7, LGALS14, TNF, RAD54B, AHRR, NCAPD2, TLR10,
STIL, IKZF2, IQCB1, GLYATL1B, NEUROG2, GPR15, E2F7, FANCM, KNL1, POLQ, TLK1, DDHD1, TOP2A, RBBP4, LINC01685, NFKBIE, ESCO2, NSD2, CCDC26, TTK, OFCC1, CCNB2, WDHD1, ORC1, SPAG5,
RUMY2, TNFRSF8, CLEC2D, HLA-DQA1, SUV39H2, DBF4, EZH2, TCL1A, SGO1, AUNIP, HERC5, CNOT1, CDCA2, ZNF525, LINC01572, TFAM, BRCA1, RFWD3, HMHB1, GPR55, USP37, INTS7, DNMT1, RORA-AS1, CLNK,
SGO2, FANCA, GINS2, IFIH1, MSH5, TH2LCRR, PRIM1, TIPIN, NUP210, MMS22L, SUPT16H, MCM8, BORA, PTTG1, MTF2, MYBL2, TMPO-AS1, EML2-AS1, USP1, RFC3, ZWINT, CDC45, CDC25C, NEK2, CKS2,
NUP205, SEPTIN6, KIF2A, ZNF730, POLD1, SCARNA9, IFI44L, LINC01058, PIF1, CCNI2, WDR54, PMAIP1, FAM111B, TRAIP, HMMR, CDCA3, ZNF257, TNFRSF13C, TEC, RMI2, SMC3, NUSAP1, HVCN1, NCAPG, S100PBP,
TPR, EXOSC9, CCR8, AGBL3, SMC2, APELA, TPP2, TASOR, KHSRP, OR2G6, TRAF1, MIS18A, TNFRSF17, RFC4, MAD2L1, RFX3-DT, ZYG11A, LINC01258, MKI67, LINC01215, SNX25, STRBP, CEP57, CENPM, LINC01732,
KIFC1, TTF2, HMSD, PCNA, RUMY1, ANKRD33B, HJURP, FCRLA, ZNF292, CAPRIN1, INTS2, ANGPTL6, PNOC, RAD17, GMPS, CIP2A, YEATS4, TRIM61, PLK1, ZNF695, ZNF850, IL9R, GEN1, BLNK, SNRNP200,
CCR6, GSDME, C5orf34, AGPAT5, TMPO, LMNB1-DT, CLSPN, GSTCD, SPIB, TGIF2, CCNE1, MPHOSPH9, FAM215A, MS4A1, ATAD2, C3orf38, MCM4, B3GNT2, HMGB2, LPXN, CPSF3, OIP5, CD79A, PPAT, SETX
